Phenotype: abnormal incus long process morphology
Species: Mus musculus
Database: Mouse Genome Informatics, Mammalian Phenotype annotations of single-gene genotypes
Description: any structural anomaly of the long limb (crus) of the incus; at the tip of the long crus there is a small knob, the lenticular process, that articulates with the head of the stapes
Identifier: MP:0030396
Synonyms: abnormal crus longum incudis morphology; abnormal incus long crus morphology; abnormal incus long limb morphology
Parent terms: is a abnormal incus morphology

Genes whose perturbation gives this phenotype (3):
- Chd7 (chromodomain helicase DNA binding protein 7): Chd7<Looper>/Chd7<+> PMID:24840056
- Emx2 (empty spiracles homeobox 2): Emx2<Pdo>/Emx2<+> PMID:15044845
- Fgfr1 (fibroblast growth factor receptor 1): Fgfr1<Hspy>/Fgfr1<+> PMID:15630379
